# perisynaptic extracellular matrix

Organism: Sus scrofa
Source: Gene Ontology annotations
Aspect: cellular component
Evidence codes: IBA biological aspect of ancestor; IEA electronic annotation

The portion of the extracellular matrix that lies within the perisynaptic space.

Genes annotated directly (2):
- TNC (tenascin C): is active in, IBA; IEA
- TNN (tenascin N): is active in, IBA

Further genes annotated to more specific terms (8):
ACAN, BCAN, HAPLN1, HAPLN2, HAPLN3, HAPLN4, NCAN, TNR

Identifier: GO:0098966
Synonyms: extrasynaptic extracellular matrix; perisynaptic ECM
Parent terms: is a synapse-associated extracellular matrix
Child terms with annotated genes: perineuronal net (8)
